GO term: ascospore-type prospore-specific spindle pole body remodeling
Species: Candida dubliniensis CD36
Database: Gene Ontology annotations
Description: A spindle pole body (SPB) organization process that takes place during the second meiotic division during ascospore formation and results in the structural reorganization of the SPB; includes the recruitment of sporulation-specific proteins to the outer plaque to form the meiotic outer plaque (MOP).
Identifier: GO:0031322
Synonyms: ascospore-type prospore-specific spindle pole body remodelling; forespore specific spindle pole body remodeling; forespore-specific spindle pole body remodeling; prospore-specific spindle pole body remodeling; sporulation-specific spindle pole body remodeling
Parent terms: is a meiotic cell cycle process; part of microtubule cytoskeleton organization; part of ascospore-type prospore assembly
Aspect: biological process
Evidence codes: IEA electronic annotation

Genes annotated directly (2):
- CMD1 (calmodulin): acts upstream of or within, IEA
- SEC14 (phosphatidylinositol/phosphatidylcholine transfer protein): acts upstream of or within, IEA
